histone H4K5 acetyltransferase activity
Homo sapiens, Gene Ontology annotations

Catalysis of the reaction: acetyl-CoA + histone H4 L-lysine (position 5) = CoA + histone H4 N6-acetyl-L-lysine (position 5).

Identifier: GO:0043995
Synonyms: histone acetylase activity (H4-K5 specific); histone acetyltransferase activity (H4-K5 specific); histone lysine N-acetyltransferase activity (H4-K5 specific)
Parent terms: is a histone H4 acetyltransferase activity
Aspect: molecular function
Evidence codes: IDA direct assay

Genes annotated directly (11):
- JADE2 (jade family PHD finger 2): enables, IDA PMID:16387653
- BRPF3 (bromodomain and PHD finger containing 3): contributes to, IDA PMID:16387653
- MEAF6 (MYST/Esa1 associated factor 6): contributes to, IDA PMID:16387653
- JADE1 (jade family PHD finger 1): contributes to, IDA PMID:16387653
- KAT8 (lysine acetyltransferase 8): contributes to, IDA PMID:20018852 | enables, IDA PMID:27768893; IDA (part of NSL complex; part of positive regulation of transcription initiation by RNA polymerase II) PMID:33657400
- ING4 (inhibitor of growth family member 4): contributes to, IDA PMID:16387653
- KAT6A (lysine acetyltransferase 6A): enables, IDA PMID:11742995
- BRD1 (bromodomain containing 1): contributes to, IDA PMID:16387653
- KAT7 (lysine acetyltransferase 7): enables, IDA PMID:16387653
- BRPF1 (bromodomain and PHD finger containing 1): contributes to, IDA PMID:16387653
- ING3 (inhibitor of growth family member 3): enables, IDA PMID:16387653

Complexes and other annotated entities (7):
- HBO1-4.1 histone acetyltransferase complex: enables, IDA PMID:16387653
- HBO1-4.2 histone acetyltransferase complex: enables, IDA PMID:16387653
- HBO1-4.3 histone acetyltransferase complex: enables, IDA PMID:16387653
- HBO1-5.1 histone acetyltransferase complex: enables, IDA PMID:16387653
- HBO1-5.2 histone acetyltransferase complex: enables, IDA PMID:16387653
- HBO1-5.3 histone acetyltransferase complex: enables, IDA PMID:16387653
- NSL histone acetyltransferase complex: enables, IDA PMID:20018852
